# Innate lymphoid cell, Intestine

Organism: Homo sapiens
Source: CellMarker 2.0
Tissue: Intestine
Condition: normal

Marker genes (10):
- NCR2 (natural cytotoxicity triggering receptor 2): reported as CD336; review (PMID 33272899)
- NCAM1 (neural cell adhesion molecule 1): reported as CD56; review (PMID 33272899)
- CSF2 (colony stimulating factor 2): experiment (PMID 32603654)
- ITGAE (integrin subunit alpha E): reported as CD103; review (PMID 33272899)
- GZMB (granzyme B): experiment (PMID 32603654)
- NCR1 (natural cytotoxicity triggering receptor 1): reported as CD335; review (PMID 33272899)
- CXCR6 (C-X-C motif chemokine receptor 6): review (PMID 33272899)
- KLRD1 (killer cell lectin like receptor D1): reported as CD94; review (PMID 33272899)
- ITGA1 (integrin subunit alpha 1): reported as CD49a; review (PMID 33272899)
- IL7R (interleukin 7 receptor): experiment (PMID 32603654)

Cell Ontology: CL:0001065
Papers: Molecular Pathways of Colon Inflammation Induced by Cancer Immunotherapy. Cell 2020 (PMID 32603654) | Multidimensional molecular controls defining NK/ILC6 identity in cancers. Seminars in immunology 2020 (PMID 33272899)
